GO term: negative regulation of G1/S transition of mitotic cell cycle
Species: Bos taurus
Database: Gene Ontology annotations
Description: Any signaling pathway that decreases or inhibits the activity of a cell cycle cyclin-dependent protein kinase to modulate the switch from G1 phase to S phase of the mitotic cell cycle.
Identifier: GO:2000134
Parent terms: is a negative regulation of mitotic cell cycle phase transition; is a negative regulation of cell cycle G1/S phase transition; is a regulation of G1/S transition of mitotic cell cycle
Regulates: negatively regulates G1/S transition of mitotic cell cycle
Child terms with annotated genes: mitotic G1/S transition checkpoint signaling (4)
Aspect: biological process
Evidence codes: IBA biological aspect of ancestor; IEA electronic annotation; ISS sequence or structural similarity

Genes annotated directly (8):
- CDK2AP2 (cyclin dependent kinase 2 associated protein 2): involved in, ISS; IBA
- CDKN2B (cyclin dependent kinase inhibitor 2B): involved in, ISS
- DCUN1D3 (defective in cullin neddylation 1 domain containing 3): involved in, ISS; IEA
- E2F7 (E2F transcription factor 7): involved in, ISS
- INHBA (inhibin subunit beta A): involved in, ISS; IEA
- KANK2 (KN motif and ankyrin repeat domains 2): involved in, ISS; IBA; IEA
- RB1 (RB transcriptional corepressor 1): involved in, IBA
- RBL1 (RB transcriptional corepressor like 1): involved in, IBA

Genes annotated directly: involved in, IEA (8):
FHL1, BRD7, DACT1, GPNMB, KLF4, CDC73, CCL2, CDKN2D

Further genes annotated to more specific terms (4):
CCND1 RFWD3 SDE2 WAC
